Term: hereditary sensory and autonomic neuropathy type 2
Species: Homo sapiens
Database: DISEASES (Jensen lab), knowledge channel; confidence from 1 to 5
Description: A hereditary sensory and autonomic neuropathy characterized by progressive, primarily distal reduced sensation to pain, temperature, and touch with congenital to juvenile onset, autosomal recessive inheritance, and variable, limited autonomic and muscular dysfunction. Loss of sensation commonly results in Charcot joints, unnoticed lacerations, acral mutilations, and osteomyelitis.
Identifier: DOID:0070161
Synonyms: hereditary sensory and autonomic neuropathy, type II; hereditary sensory neuropathy type 2; hereditary sensory neuropathy, type II; HSAN 2; HSAN2; HSAN II
Parent terms: is a hereditary sensory and autonomic neuropathy; is a autosomal recessive disease

Genes annotated directly: confidence 5, MedlinePlus (4):
- SCN9A (sodium voltage-gated channel alpha subunit 9)
- WNK1 (WNK lysine deficient protein kinase 1)
- KIF1A (kinesin family member 1A)
- RETREG1 (reticulophagy regulator 1)
